negative regulation of muscle filament sliding
Rattus norvegicus, Gene Ontology annotations

Any process that stops, prevents or reduces the frequency, rate or extent of muscle filament sliding.

Identifier: GO:1904113
Synonyms: down regulation of muscle filament sliding; down-regulation of muscle filament sliding; downregulation of muscle filament sliding
Parent terms: is a regulation of muscle filament sliding; is a negative regulation of muscle contraction; is a negative regulation of cellular process
Regulates: negatively regulates muscle filament sliding
Aspect: biological process
Evidence codes: IDA direct assay

Genes annotated directly (1):
- Dbn1 (drebrin 1): involved in, IDA PMID:17543276
